Organism: Homo sapiens
Source: Harmonizome dataset Pathway Commons Protein-Protein Interactions
Set type: interacting protein
Association: protein-protein associations from low-throughput or high-throughput protein-protein interaction data
Measurement: association by data aggregation

Genes (3):
APP, ELAVL1, HNF4A

Set: PDSS2
prenyl (decaprenyl) diphosphate synthase, subunit 2. The protein encoded by this gene is an enzyme that synthesizes the prenyl side-chain of coenzyme Q, or ubiquinone, one of the key elements in the respiratory chain. The gene product catalyzes the formation of all trans-polyprenyl pyrophosphates from isopentyl diphosphate in the assembly of polyisoprenoid side chains, the first step in coenzyme Q biosynthesis. Defects in this gene are a cause of coenzyme Q10 deficiency.[provided by RefSeq, Oct 2009] (NCBI Entrez Gene Database, 57107)
Link: http://www.ncbi.nlm.nih.gov/gene/57107
